GO term: positive regulation of mRNA splicing, via spliceosome
Species: Rattus norvegicus
Database: Gene Ontology annotations
Description: Any process that activates or increases the rate or extent of mRNA splicing via a spliceosomal mechanism.
Identifier: GO:0048026
Synonyms: positive regulation of nuclear mRNA splicing, via spliceosome; up regulation of nuclear mRNA splicing, via spliceosome; up-regulation of nuclear mRNA splicing, via spliceosome; upregulation of nuclear mRNA splicing, via spliceosome
Parent terms: is a positive regulation of RNA splicing; is a regulation of mRNA splicing, via spliceosome; is a positive regulation of mRNA processing
Regulates: positively regulates mRNA splicing, via spliceosome
Child terms with annotated genes: positive regulation of mRNA cis splicing, via spliceosome (3)
Aspect: biological process
Evidence codes: IDA direct assay; IEA electronic annotation; ISO sequence orthology; ISS sequence or structural similarity

Genes annotated directly (6):
- Snw1 (SNW domain containing 1): involved in, ISO
- Rps6kb1 (ribosomal protein S6 kinase B1): involved in, ISO
- Thrap3 (thyroid hormone receptor associated protein 3): involved in, ISS; ISO
- Nup98 (nucleoporin 98 and 96 precursor): involved in, ISS; IEA; ISO
- Rbmxl1 (Rbmx like 1): involved in, IDA PMID:19282290
- Tra2b (transformer 2 beta): acts upstream of or within, ISO | involved in, ISS; ISO

Genes annotated directly: acts upstream of or within, ISO (11):
Dazap1, Eif4a3, Hmx2, Hspa8, Lmntd2, Obi1, Prpf19, Slc39a5, Snrnp70, Tra2a, Zfp64

Genes annotated directly: involved in, IEA; ISO (4):
- Celf3 (CUGBP, Elav-like family member 3)
- Celf4 (CUGBP, Elav-like family member 4)
- Ncbp1 (nuclear cap binding protein subunit 1)
- Prdx6 (peroxiredoxin 6)

Further genes annotated to more specific terms (3):
- Eif1 (eukaryotic translation initiation factor 1)
- Exosc10 (exosome component 10)
- Upf1 (UPF1, RNA helicase and ATPase)
